# Hereditary diffuse gastric cancer ORPHA:26106

Organism: Homo sapiens
Source: Enrichr library Orphanet Augmented 2021
Set type: genes associated with a disease
Resource: http://www.orphadata.org/

Genes (103):
ADCY6, ADGRG6, AGRN, AMOTL2, AP1M2, ARHGEF16, BAIAP2L1, BCAM, BCAR1, C11orf52, CARD10, CBLC, CD276, CDC42BPB, CDC42EP1, CDH1, CEP170B, CLDN4, CLDN7, CNOT12, CTNNA1, CTNND1, CTTN, DAB2IP, DAG1,
DDR1, DOCK1, DOCK6, DSP, EGFR, EPHA2, EPN3, EPS8L2, ERBB2, ESRP1, FKBP9, FLNB, GJB3, GNA11, GNG12, GRB7, IL17RC, ITGB4, ITGB5, JUP, KRT18, KRT19, KRT8, LAD1, LAMA3,
LAMA5, LAMB2, LAMC2, LRIG3, LRP5, MAL2, MAP3K6, MMP15, MST1R, MYO1C, NECTIN2, NHSL3, NIBAN2, OVOL1, OVOL2, PCDH1, PERP, PKP3, PLXNB1, PLXNB2, PPIC, PPL, PRSS22, PRSS8, PTGFRN,
PTPRF, RAB25, RBBP8NL, RHBDF1, RHOD, RIPK4, RRBP1, S100A14, S100A16, SACK1B, SACK1H, SCNN1A, SDC1, SDC4, SEMA3F, SERINC2, SH3BP4, SHB, SLC44A3, SNX33, TACSTD2, TEAD3, TMEM125, TMEM54, TRIM29,
TSPAN1, VWA1, YAP1
